intestinal absorption
Macaca mulatta, Gene Ontology annotations

A process in which nutrients are taken up from the contents of the intestine.

Identifier: GO:0050892
Parent terms: is a digestive system process
Child terms with annotated genes: intestinal folate absorption (1); intestinal lipid absorption (7); intestinal hexose absorption (2); intestinal iron absorption (1)
Aspect: biological process
Evidence codes: IBA biological aspect of ancestor; IEA electronic annotation; ISS sequence or structural similarity

Genes annotated directly (2):
- F11R (F11 receptor): involved in, IBA; IEA
- LEP (leptin): involved in, IEA; ISS

Genes annotated directly: involved in, IEA (5):
- CD36 (CD36 molecule)
- SLC35G1 (solute carrier family 35 member G1)
- SLC52A3 (solute carrier family 52 member 3)
- TJP2 (tight junction protein 2)
- TMEM237 (transmembrane protein 237)

Further genes annotated to more specific terms (10):
- PLS1 (plastin 1)
- UGCG (UDP-glucose ceramide glucosyltransferase)
- NPC1 (NPC intracellular cholesterol transporter 1)
- NPC1L1 (NPC1 like intracellular cholesterol transporter 1)
- FOLH1 (folate hydrolase 1)
- HEPH (hephaestin)
- VIL1 (villin 1)
- CEL (carboxyl ester lipase)
- FABP2 (fatty acid binding protein 2)
- LDLR (low density lipoprotein receptor)
